positive regulation of endothelial cell chemotaxis
Mus musculus, miEAA, miRPathDB GO Biological process mature

microRNAs (2):
- mmu-miR-186-5p
- mmu-miR-142a-5p
